Organism: Mus musculus
Source: TransmiR v3, ChIP-seq

Level 1: binding at a predicted promoter (1):
- mmu-mir-101c

Transcription factor: Tfeb (transcription factor EB)
